Organism: Homo sapiens
Source: TransmiR v3, ChIP-seq

Level 1: binding at a predicted promoter (2):
hsa-mir-4477a, hsa-mir-4477b

Level 2: binding at a promoter supported by high-throughput data (1):
- hsa-mir-4424

Transcription factor: WAPL (WAPL cohesin release factor)
